# Fingernail dysplasia

Organism: Homo sapiens
Source: DisGeNET, all sources
Class: Disease or Syndrome

Score 0.1 to 0.3 (11):
- DVL1 (dishevelled segment polarity protein 1)
- DVL3 (dishevelled segment polarity protein 3)
- FZD2 (frizzled class receptor 2)
- GJA1 (gap junction protein alpha 1)
- LRP4 (LDL receptor related protein 4)
- ROR2 (ROR family WNT receptor 2)
- TFAP2A (transcription factor AP-2 alpha)
- WNT5A (Wnt family member 5A)
- TP63 (tumor protein p63)
- SOST (sclerostin)
- NXN (nucleoredoxin)

UMLS: C4020952
